Organism: Homo sapiens
Source: Enrichr library ENCODE Histone Modifications 2015
Set type: genes marked by a histone modification in a cell type, from ChIP-seq
Resource: http://genome.ucsc.edu/ENCODE/downloads.html

Genes (2000):
ABAT, ABCA8, ABCC3, ABCD1, ABCD2, ABCG2, ABHD1, ABHD11, ABHD14B, ABI3, ABL2, ABTB1, ACACA, ACAD9, ACADS, ACO1, ACOT8, ACOX1, ACP1, ACP2, ACP3, ACP6, ACSF2, ACSM3, ACTBL2,
ACTC1, ACTR3C, ACVR2A, ACY1, ADAM15, ADAM32, ADAMTS12, ADAMTS19, ADAT2, ADISSP, ADPRM, ADRA1D, AFDN-DT, AFG3L2, AGBL4, AHCTF1, AHCY, AHI1, AHI1-DT, AHSA2P, AIFM1, AIP, AK9, AKAP10, AKAP5,
AKAP7, AKIRIN1, AKIRIN2-AS1, AKR7A2, AKTIP, ALAD, ALG10B, ALG5, ALG8, ALKBH6, ALPK1, AMIGO1, AMIGO3, AMMECR1L, AMN1, AMZ2, AMZ2P1, ANAPC1, ANAPC2, ANAPC7, ANKDD1A, ANKEF1, ANKIB1, ANKRD18DP, ANKRD30BL,
ANKRD31, ANKRD39, ANKRD40, ANKRD44, ANKRD49, ANKS3, ANKZF1, ANO5, ANXA4, AOX1, AP1M1, AP1S3, AP3B1, AP3M1, AP5B1, AP5Z1, APAF1, APH1B, APMAP, APOM, APTX, AR, ARAF, ARAP1, AREL1,
ARFIP1, ARG2, ARHGAP11A, ARHGAP12, ARHGAP44, ARHGEF37, ARHGEF9, ARID3A, ARID3B, ARID5B, ARL15, ARL2, ARL2-SNX15, ARL6IP6, ARMC3, ARMC7, ARMC9, ARRB2, ARRDC4, ARSA, ARSK, ARSL, ASB7, ASCC2, ASH2L,
ASIC1, ASPHD1, ASPHD2, ASPSCR1, ASTE1, ASXL3, ATAD1, ATAD3A, ATF6, ATG10, ATG9A, ATOSA, ATP23, ATP2C1, ATP5ME, ATP5PB, ATP6V1D, ATRIP, AUNIP, AUTS2, AVL9, B3GNT1, B3GNT9, B9D2, BANF2,
BBS5, BBS9, BCAM, BCAS3, BCKDHA, BCKDHB, BCL2L13, BCO2, BDKRB1, BHMT2, BIRC3, BLM, BLZF1, BMS1P4, BOD1, BOP1, BPHL, BPNT1, BRCA1, BRD9, BSDC1, BTN3A1, BTN3A2, BTN3A3, BUB1,
C11orf71, C16orf46, C16orf95, C19orf44, C1GALT1C1, C1orf174, C1orf220, C1QL4, C1R, C1S, C20orf96, C21orf58, C3AR1, C3orf62, C4orf36, C5orf22, C8orf33, C8orf34, C8orf48, CA11, CABCOCO1, CADM2, CALCRL, CAMKMT, CAMTA1,
CAMTA2, CAND2, CAPG, CAPN5, CAPS2, CAPZA1, CARD8-AS1, CARMIL1, CASK, CASP8AP2, CAT, CATSPERE, CAVIN4, CBY1, CC2D2A, CCDC121, CCDC13, CCDC134, CCDC136, CCDC138, CCDC15, CCDC159, CCDC163, CCDC169, CCDC169-SOHLH2,
CCDC180, CCDC181, CCDC24, CCDC57, CCDC62, CCDC83, CCDC85A, CCNA1, CCNO, CCNQ, CCS, CCT7, CCZ1, CCZ1B, CD24, CD96, CDC20B, CDC23, CDC25C, CDC6, CDH18, CDIN1, CDK11A, CDK11B, CDK19,
CDK5R1, CDKL5, CDV3, CDYL2, CENPBD1P, CENPH, CENPI, CENPK, CEP104, CEP126, CEP152, CEP162, CEP290, CEP41, CEP43, CEP44, CEP70, CEP78, CEP83, CEP89, CETN3, CFAP126, CFAP144, CFAP20DC, CFAP210,
CFAP221, CFAP251, CFAP263, CFAP44, CFAP46, CFAP47, CFAP68, CFAP70, CFAP73, CFAP77, CFAP91, CFAP97, CGN, CHAC2, CHCHD10, CHD3, CHERP, CHFR, CHGB, CHIC2, CHKB, CHKB-CPT1B, CHMP1A, CHMP4C, CHRDL1,
CHST6, CIAPIN1, CIMAP1C, CIMAP3, CISH, CKMT2, CLASP1, CLBA1, CLDN1, CLEC2B, CLP1, CLPTM1L, CLXN, CLYBL, CMC1, CMPK2, CMSS1, CMYA5, CNOT3, CNOT6L, CNP, CNPY4, CNR1, CNTN5, CNTN6,
CNTNAP1, COA1, COA6, COA7, COIL, COL22A1, COL25A1, COLEC11, COMMD10, COMMD3, COMMD3-BMI1, COMMD9, COPB1, COPG1, COPS2, COPZ1, COQ5, COQ9, COX7A2, COXFA4L3, CPLANE2, CPNE2, CPSF2, CPSF3, CPSF4,
CPT1C, CPVL, CRAMP1, CREG1, CREG2, CRELD1, CRIPT, CRYL1, CSF2, CSGALNACT2, CSTF1, CSTF2, CTAGE1, CTDP1, CTH, CTNNA3, CTNNBIP1, CTNS, CTSC, CTSF, CTU2, CUEDC1, CUTC, CXCL1, CXCL14,
CXCL2, CXCL3, CYB561, CYB561A3, CYB561D1, CYB561D2, CYB5A, CYB5D1, CYB5D2, CYB5R1, CYB5R2, CYP2S1, CYP2U1, DAGLA, DAW1, DBN1, DCTN5, DDIT4L, DDX12P, DDX42, DDX49, DDX51, DDX59, DDX6, DEF6,
DEF8, DELE1, DEMA1, DENND2C, DENND6B, DEPDC5, DERL2, DES, DESI1, DFFB, DGAT2, DGCR6, DGCR6L, DGKG, DGKI, DHDH, DHFR, DHFR2, DHRS12, DHRS3, DHRS4L2, DHX29, DHX57, DHX58, DIAPH3,
DIP2A, DIPK1A, DIRAS3, DIS3, DISP3, DKK4, DLEC1, DLX1, DMAC2L, DMGDH, DMXL1, DNAAF11, DNAAF5, DNAH12, DNAH6, DNAH7, DNAH8, DNAI3, DNAJA3, DNAJB9, DNAJC19, DNAJC22, DNAJC27, DNAJC27-AS1, DNALI1,
DNM1, DOCK2, DOCK3, DOK6, DOLK, DORIP1, DPCD, DPH5, DPM1, DPP3, DPPA4, DPY19L3, DPY30, DRAM1, DRC7, DSCC1, DTD2, DTX3L, DTYMK, DYNLRB2, DYNLT4, DYNLT5, DYRK3, DZIP3, ECD,
ECHS1, ECI1, ECT2L, EDEM2, EEF1AKMT2, EEF1DP3, EEIG1, EFCAB10, EFCAB12, EFCAB6, EFCAB7, EFHC2, EFHD2, EFNA1, EFS, EGR4, EHHADH, EHMT1, EID3, EIF3G, ELAPOR1, ELAPOR2, ELL3, ELMO2, ELMOD3,
EMC3, EMC4, EMC9, EMID1, EML5, EMSY, ENDOV, ENO4, ENOX1, EPHA4, EPSTI1, ERAL1, ERCC1, ERCC2, ERCC6, ERCC6L2-AS1, ERG, ERG28, ERICH6, ERP44, ESRRA, ETFA, ETNK2, ETS1, EXOSC7,
FAHD2B, FAM111B, FAM114A2, FAM149A, FAM149B1, FAM161B, FAM167A, FAM168A, FAM168B, FAM184B, FAM185A, FAM229B, FAM24B, FAM24B-CUZD1, FAM3A, FAM47E-STBD1, FAM50B, FAM66B, FAM81A, FAM86C2P, FAM86EP, FAM91A1, FANCD2, FASTK, FAXC,
FAXDC2, FBF1, FBH1, FBXL6, FBXL8, FBXO16, FBXO43, FBXO45, FBXO47, FBXO48, FCF1, FCHO2, FCSK, FER1L5, FGD6, FGF1, FGF14-IT1, FGF8, FHIP1A, FHIP1B, FHIT, FHOD3, FIBCD1, FIG4, FKBP10,
FKBP15, FKRP, FKTN, FLJ13224, FLJ34208, FLJ36777, FLT3, FLVCR1, FLYWCH2, FMO5, FN3K, FOXO4, FOXRED2, FRAT1, FRMD3, FRMD4B, FRMD8, FRRS1L, FRS3, FSAF1, FSIP2, FTCDNL1, FTSJ3, FUT2BP, FUZ,
FZD4, FZD5, GABARAPL2, GABPB1-IT1, GABRA3, GABRQ, GADL1, GALK2, GALNTL6, GAN, GARIN5A, GAS1, GAS2, GATAD2A, GATC, GBGT1, GCNT2, GDAP2, GDPD4, GFRA2, GFRA3, GGPS1, GGT7, GHR, GINM1,
GJC3, GK, GLMN, GLMP, GLOD4, GLRX, GLT8D1, GLYCTK, GMCL1, GMDS, GMPPA, GMPPB, GNPTG, GNS, GOLT1B, GOT1, GPAT3, GPR132, GPR162, GPR3, GPR37, GPRASP3, GPRC5C, GPS1, GPX1,
GRAMD1B, GRHPR, GRIN2A, GRIP1, GRIPAP1, GRM2, GRM8, GRPEL1, GRPR, GRWD1, GSEC, GSTCD, GSTM2, GSTM4, GSTO2, GSTT1, GTF2F1, GTF2H2C, GTF2H2C_2, GTPBP10, GUCY1A2, GUSBP1, GUSBP5, GYS1, H2AC14,
H2AC17, H2AC20, H2AZ2, H2BC11, H2BC26, H2BC6, H2BC8, H3C13, HACL1, HADHA, HADHB, HAR1B, HARS2, HAX1, HBP1, HCAR1, HCG25, HCN3, HDAC11, HDAC3, HDAC5, HDAC9, HDDC3, HDHD2, HEATR6,
HELB, HELZ, HENMT1, HERC3, HERC5, HEXA-AS1, HEXIM2, HHEX, HHIPL1, HIP1, HIRA, HLCS, HMG20B, HMGCLL1, HMSD, HOMEZ, HOPX, HORMAD2, HP1BP3, HPDL, HPS3, HRH1, HSD17B11, HSD17B14, HSF1,
HSPA6, HSPB8, HTR7, HTRA4, HYAL3, HYKK, IBTK, IDH3B, IDH3G, IFI27L2, IFIT1, IFT172, IFT22, IFT27, IFT52, IFT56, IGFBP1, IGSF9, IKBKB, IL12A, IL13RA2, IL17D, IL1B, IMPDH1, INAFM1,
INAVA, INKA1, INO80, INPP5F, INPP5J, INSYN2A, INTS10, INTS12, INTS14, INTS15, IPMK, IQUB, IRAK3, IRGQ, ISCA2, ISM2, ISOC1, IST1, ISY1, ISY1-RAB43, ITFG1, ITGA10, ITGA2, ITGB1BP2, ITPR1,
ITPRIPL1, IZUMO1, JMJD4, JOSD2, JPH1, JUNB, KANK1, KATNAL2, KBTBD3, KBTBD6, KBTBD7, KCMF1, KCNAB2, KCND2, KCNE3, KCNF1, KCNJ2, KCNJ6, KCNJ8, KCNN4, KCNQ5, KCNS1, KCTD10, KCTD13, KCTD7,
KDM5B, KIAA0319L, KIAA0825, KIF13B, KIF23, KIF6, KIF9, KIRREL2, KLHDC8A, KLHDC9, KLHL18, KLHL34, KLHL35, KMT5B, KMT5C, KNOP1, KPTN, KRAS, KRIT1, KRT10-AS1, KRTAP21-3, KSR1, L2HGDH, LACC1, LAMA2,
LAMP3, LANCL1, LDAH, LENG9, LETM1, LGALS3BP, LGALSL, LGI2, LHFPL1, LIMA1, LIMK2, LINC00028, LINC00161, LINC00473, LINC00670, LINC00954, LINC01530, LINC02872, LINC02880, LMNTD1, LNP1, LNPEP, LOC100127983, LOC100128071, LOC100128640,
LOC100128822, LOC100129213, LOC100129427, LOC100130557, LOC100130581, LOC100130855, LOC100130987, LOC100131067, LOC100133612, LOC100134713, LOC100144603, LOC100271836, LOC100287015, LOC100287482, LOC100288846, LOC100289178, LOC100289361, LOC100294362, LOC100379224, LOC100499227, LOC100505549, LOC100505681, LOC100505702, LOC100506178, LOC100506368,
LOC100506385, LOC100506409, LOC100506686, LOC100506714, LOC100506874, LOC100506895, LOC100506994, LOC100507055, LOC100507462, LOC100507495, LOC100507589, LOC100507600, LOC100628307, LOC144486, LOC145216, LOC154761, LOC158572, LOC201651, LOC202781, LOC219347, LOC220729, LOC283143, LOC283481, LOC283856, LOC284023,
LOC284385, LOC286467, LOC338651, LOC338758, LOC339803, LOC375190, LOC386758, LOC387723, LOC388906, LOC389705, LOC391322, LOC399815, LOC400657, LOC400752, LOC439949, LOC439994, LOC440288, LOC440434, LOC441242, LOC442421, LOC643037, LOC643542, LOC643650, LOC643733, LOC644145,
LOC644248, LOC644554, LOC644838, LOC645513, LOC646851, LOC646999, LOC647323, LOC728024, LOC728084, LOC728190, LOC728730, LOC728819, LOC729234, LOC729852, LOC730102, LOC731275, LOC91450, LOC92249, LOXL3, LPCAT3, LRBA, LRRC14, LRRC15, LRRC40, LRRC56,
LRRC8B, LRRK1, LTBP1, LTBR, LUZP2, LYRM4, LYRM7, LYVE1, MACROD1, MAD2L1, MAGI1, MAGI2, MAGI3, MAML1, MAN2C1, MANEA, MANSC1, MAPK14, MAPK9, MAPKAPK3, MAPT, MARCHF6, MARK2P9, MATN3, MAU2,
MBOAT1, MCC, MCFD2, MCM8, MCMDC2, MCPH1, MCRIP2, MCRS1, MDFI, MED11, MED28, MED7, MEIS2, MEOX1, MESP1, METAP1D, METTL25, METTL26, METTL27, MFAP3, MFN1, MFSD1, MFSD2B, MGC12916, MGME1,
MIB1, MIDEAS, MIGA2, MIMS1, MIPOL1, MIR1248, MIR1288, MIR155, MIR191, MIR210, MIR2682, MIR302B, MIR3165, MIR3178, MIR34B, MIR3654, MIR3936HG, MIR4497, MIR4665, MIR4676, MIR4691, MIR4748, MIR4767, MIR583, MIR630,
MIR663B, MIR718, MIR933, MIRLET7A1, MITF, MLF1, MLLT3, MMAB, MMP10, MMP7, MOAP1, MOCOS, MOCS2, MOGAT1, MON1B, MORN2, MPHOSPH10, MPI, MPST, MPZL3, MRM3, MRNIP, MRPL10, MRPL14, MRPL20,
MRPL32, MRPL39, MRPL41, MRPL43, MRPL47, MRPL48, MRPL55, MRPL58, MRPS16, MRPS23, MRPS27, MRPS7, MSL3B, MSMO1, MT1L, MT1X, MT2A, MTARC2, MTCL2, MTERF4, MTF1, MTFR1, MTFR2, MTG2, MTHFD2L,
MTIF2, MTMR7, MTO1, MTREX, MTRF1L, MTRFR, MVB12A, MVD, MVK, MXD1, MYCBP, MYO1D, MYO5C, MYO6, MYOM2, MYORG, MYOZ1, N4BP2, NAA15, NAA40, NAA80, NAB1, NACAD, NADSYN1, NALCN,
NAPRT, NATD1, NBEAL2, NCAPH, NCOA7, NCSTN, NDOR1, NDST4, NDUFA11, NDUFA13, NDUFAF1, NDUFB11, NDUFV3, NECAP1, NECTIN1, NECTIN3, NEK11, NEMP1, NEMP2, NEO1, NEU1, NEURL1B, NEURL4, NFKBIZ, NGLY1,
NHLRC1, NHSL2, NICN1, NICOL1, NIPA1, NIPAL3, NIPSNAP3B, NLN, NLRP1, NME5, NME6, NMI, NOC4L, NOL4, NOP14, NOP14-AS1, NOP53, NOVA1, NPAT, NPHP1, NPHP3, NPHP3-ACAD11, NPHP4, NPM3, NPRL2,
NPY1R, NPY4R, NR1H2, NR6A1, NRG1, NRGN, NRIP2, NSL1, NSMCE2, NSUN3, NTMT2, NTPCR, NTRK2, NTRK3, NTS, NUBPL, NUCB2, NUDT18, NUDT19, NUF2, NUP188, NUP50, NXT1, NYAP1, ODAPH,
OGFOD1, OLFML2B, OPHN1, OPTN, ORAI3, ORC1, ORC4, ORC6, OSBPL7, OSCP1, OXLD1, OXSM, P2RY2, P4HB, PAF1, PAK1IP1, PAK3, PALB2, PALD1, PAM16, PAN2, PARD3B, PARD6B, PARP10, PARP16,
PCBD2, PCBP4, PCDHGA1, PCDHGA3, PCDHGA6, PCDHGA7, PCDHGA9, PCDHGB5, PCDHGC4, PCDHGC5, PCGF1, PCSK4, PCYOX1, PDAP1, PDGFD, PDK3, PDK4, PEMT, PES1, PEX10, PEX11A, PEX11G, PEX13, PEX26, PEX3,
PF4, PGAM5, PGLS, PHAF1, PHB1, PHC1, PHF10, PHF2, PHKA1, PHKA2, PHKG1, PHKG2, PHOSPHO2, PHOSPHO2-KLHL23, PHTF2, PIAS3, PIBF1, PIGA, PIGF, PIGK, PIGX, PIK3AP1, PIK3CA, PIKFYVE, PILRB,
PKMYT1, PKP2, PLA2G12A, PLA2G15, PLA2G4C, PLAAT1, PLAAT4, PLAAT5, PLCD1, PLCD3, PLCD4, PLCE1, PLD1, PLD2, PLD3, PLEK2, PLEKHA2, PLEKHH1, PLEKHN1, PLIN2, PLLP, PLOD3, PLPP6, PLS1, PMFBP1,
PMS1, PMS2, PMS2P5, PNISR, PNO1, POLDIP2, POLE4, POLH, POLL, POLM, POLQ, POLR2I, POLR2J, POLR2J2, POLR2J3, POLR3C, POLR3D, POLR3F, POLR3K, POP4, POP5, POU2F2, POU6F1, PPCS, PPFIBP2,
PPIC, PPM1J, PPM1M, PPP1R13B, PPP1R3D, PPP1R42, PPP2R3B, PPP2R3C, PPP2R5E, PRCD, PRDM10-DT, PRDX5, PRELID2, PREP, PREPL, PRH1-PRR4, PRICKLE3, PRKAA2, PRKACA, PRKACB, PRKCH, PRKN, PRORSD1P, PROX1, PRPF31,
PRR13, PRSS12, PRSS35, PRXL2B, PSMA2, PSMA7, PSMC3IP, PSMC4, PSMG1, PSTPIP2, PTCD2, PTER, PTGIR, PTGS1, PTPDC1, PTPN23, PTPRD, PTRH1, PUM2, PURG, PUS7L, PWP1, PWWP2B, PXYLP1, PYCR1,
PYGO2, QARS, QPCT, QPCTL, QRSL1, QTGAL, R3HDM1, R3HDM4, RAB11B, RAB11FIP3, RAB15, RAB1B, RAB27A, RAB27B, RAB40B, RAB4B, RAB4B-EGLN2, RAB6B, RABL2A, RABL2B, RAD51, RAD51AP1, RAD51AP2, RAD54L, RAD9A,
RAET1L, RALYL, RAP1GDS1, RAPGEF3, RARA, RASA1, RASA4, RASGRP2, RASL11B, RASSF5, RAVER1, RBFA, RBIS, RBKS, RBM10, RBM20, RBM27, RBM34, RBM42, RBM4B, RCOR3, RELB, RETREG1, RETREG3, RETSAT,
REV1, REV3L, RFK, RFT1, RFWD3, RFX1, RGN, RGS22, RGS7, RHBDL2, RHEBL1, RHOBTB1, RHOBTB2, RHOV, RHPN1-AS1, RIC8B, RICTOR, RIMS1, RIPOR1, RIPOR2, RIT2, RITA1, RMND5B, RNASET2, RNF135,
RNF138P1, RNF139, RNF166, RNF20, RNF213, RNF25, RNF32, RNF32-DT, RNF43, RNGTT, RNLS, RNPC3, RNU6ATAC, ROPN1L, RPA1, RPAP2, RPAP3, RPF2, RPL23AP7, RPL39L, RPP25L, RPP40, RPS5, RPS6KA2, RPS6KA5,
RPS6KB1, RPUSD1, RPUSD4, RRAGC, RRP36, RRP7A, RRP7BP, RRP9, RSAD2, RSPH4A, RSPRY1, RTL3, RTN1, RTP4, RUNDC3B, RWDD3, S100A3, SACK1B, SAMD12, SAMD4B, SAMD9L, SAMM50, SAP30, SAPCD2, SARS2,
SBK1, SCAMP2, SCAND3, SCARNA16, SCIN, SCML2, SCNM1, SCO1, SDF2, SEC16A, SEC22C, SEC23A, SEC24C, SELENOF, SEMA4B, SEMA6C, SEMA6D, SERGEF, SERHL2, SERP1, SERPINA6, SESN1, SETBP1, SETD4, SETD6,
SETDB2, SEZ6L2, SFT2D1, SGCE, SGIP1, SGK1, SGMS1, SGTB, SH2D5, SHARPIN, SHC4, SIDT2, SIPA1, SIRAL1, SIRT2, SIX3, SKA3, SKAP2, SLC12A2, SLC15A1, SLC15A4, SLC16A10, SLC16A13, SLC16A5, SLC16A6,
SLC18B1, SLC19A3, SLC22A15, SLC22A4, SLC25A14, SLC25A18, SLC25A19, SLC25A23, SLC25A25, SLC25A27, SLC25A29, SLC25A42, SLC25A46, SLC25A5-AS1, SLC25A6, SLC26A2, SLC26A6, SLC2A14, SLC30A6, SLC31A1, SLC33A2, SLC35A4, SLC35E2B, SLC35E4, SLC38A10,
SLC38A12, SLC38A4, SLC38A9, SLC39A1, SLC39A9, SLC40A1, SLC43A2, SLC44A1, SLC50A1, SLC52A2, SLC5A6, SLC66A1, SLC66A1LP, SLC66A3, SLC68A1, SLC9A3-OT1, SLC9A6, SLC9B1, SLEAR, SLF1, SLIRP-OT1, SLIT2, SLIT3, SLITRK1, SLITRK5,
SLITRK6, SMAGP, SMARCD3, SMIM20, SMIM26, SMIM43, SMPD1, SMPD2, SMYD4, SNAPC5, SNED1, SNORA50C, SNORA71A, SNORA71D, SNORA81, SNORA9, SNORD100, SNORD18A, SNORD4A, SNORD54, SNORD70, SNORD77, SNORD82, SNPH, SNRNP200,
SNRPD3, SNRPE, SNX16, SOD3, SOWAHB, SOWAHD, SOX5, SP110, SP140L, SP2, SP8, SPA17, SPAG5, SPAG5-AS1, SPAG8, SPAG9, SPAST, SPATA33, SPATA6, SPATC1L, SPEG, SPG21, SPIN2B, SPINT2, SPIRE1,
SPMIP4, SPOCD1, SPRY3, SPRYD3, SPSB3, SPTLC1, SQOR, SRP72, SRSF11, SSH2, SSNA1, ST3GAL3, ST3GAL4, ST6GALNAC3, ST7-OT4, ST7L, ST8SIA6, STAG3L2, STAG3L3, STAG3L4, STARD13, STARD5, STARD8, STAT6, STEAP2,
STIM1, STIP1, STK10, STK11IP, STK32A, STK36, STRA13, STRADB, STT3A, STT3B, STX4, STYK1, SULT1B1, SULT1C2, SUMO3, SUOX, SUPT6H, SUV39H2, SWT1, SYDE2, SYF2, SYNPO2, SYT14, SYT15, TACC3,
TADA2A, TADA2B, TAF12, TAF2, TAF6, TAF6L, TAOK1, TATDN3, TBC1D1, TBC1D22A, TBC1D24, TBC1D9, TBL3, TCEA3, TCP11L2, TDRKH, TEDC2, TEFM, TENT5C, TEPSIN, TEX22, TEX26, TEX9, THAP10, THAP12,
THAP2, THAP5, THAP8, THOC1, THOC3, THOC7, THRB, THSD1P1, THYN1, TIAM2, TIGAR, TIGD6, TIGD7, TIMM21, TIMM29, TINAGL1, TIRAP, TLR1, TM4SF18, TM4SF19, TM4SF19-DYNLT2B, TM7SF3, TM9SF1, TMCO1, TMCO4,
TMEM117, TMEM128, TMEM130, TMEM140, TMEM143, TMEM147, TMEM178A, TMEM185B, TMEM208, TMEM230, TMEM25, TMEM250, TMEM253, TMEM267, TMEM272, TMEM39B, TMEM44, TMEM45A, TMEM50A, TMEM67, TMEM68, TMEM71, TMEM86A, TMEM87A, TMPPE,
TMTC2, TMTC3, TMX2, TMX2-CTNND1, TNFSF12, TNFSF12-TNFSF13, TNFSF13, TNFSF13B, TNFSF9, TNRC6B, TOMM20L, TOMM70, TOP6BL, TOX4, TP53INP1, TPGS1, TPPP3, TPR, TRAK2, TRAPPC1, TRAPPC2B, TRAPPC8, TRIAP1, TRIL, TRIM14,
TRIM44, TRIM45, TRIM56, TRIM9, TRIP6, TRMT13, TRMT61A, TROAP, TSACC, TSC2, TSG101, TSPAN10, TSR3, TSSK3, TST, TTBK2, TTC23L, TTC27, TTC29, TTC3, TTC38, TTI2, TTK, TTLL5, TTLL7,
TTPA, TUBE1, TUBG1, TUBGCP4, TUFM, TUG1, TVP23A, TXNL4B, TYK2, TYW5, U2SURP, UBA6, UBA7, UBE2A, UBE2D4, UBE2Q2P1, UBL5, UBL7, UBXN2A, UBXN8, UCHL5, UCP2, UFSP1, ULK3, UNC13A,
UNC45A, UNC93B1, UNK, UQCR10, UQCR11, UQCRC2, URB1, URB1-DT, URGCP, USE1, USP15, USP18, USP2, USP20, USP21, USP28, USP34, USP4, USP43, USP49, USP51, UTP25, VASH1, VCF1, VIM,
VIT, VMA21, VPS11, VPS26B, VPS26C, VPS28, VPS33A, VPS45, VPS4B, VPS50, VPS53, VTI1A, VWA1, VWA3B, VXN, WASHC5, WDFY3, WDPCP, WDR17, WDR3, WDR54, WDR5B, WDR90, WDSUB1, WHRN,
WSB2, WTIP, WWC1, XAB2, XK, XKR8, XKRX, YIPF1, YIPF2, YJU2, YPEL3, YWHAH-AS1, ZBED11, ZBTB20, ZBTB3, ZBTB41, ZBTB45, ZCCHC9, ZDHHC1, ZDHHC12, ZDHHC3, ZFAT, ZFP28, ZFP69, ZFYVE9,
ZGPAT, ZIK1, ZKSCAN2, ZMYND10, ZNF10, ZNF106, ZNF114, ZNF132, ZNF141, ZNF174, ZNF18, ZNF213, ZNF214, ZNF223, ZNF230, ZNF252P, ZNF252P-AS1, ZNF260, ZNF263, ZNF271P, ZNF286A, ZNF300, ZNF300P1, ZNF302, ZNF32,
ZNF321P, ZNF334, ZNF354C, ZNF395, ZNF397, ZNF420, ZNF432, ZNF444, ZNF451, ZNF454, ZNF461, ZNF470, ZNF473CR, ZNF48, ZNF501, ZNF527, ZNF528, ZNF529, ZNF544, ZNF547, ZNF559-ZNF177, ZNF562, ZNF565, ZNF566, ZNF57,
ZNF571, ZNF573, ZNF582, ZNF584, ZNF585B, ZNF589, ZNF594, ZNF613, ZNF614, ZNF615, ZNF677, ZNF684, ZNF704, ZNF717, ZNF740, ZNF747, ZNF75A, ZNF763, ZNF77, ZNF773, ZNF775, ZNF780B, ZNF782, ZNF783, ZNF784,
ZNF79, ZNF793, ZNF8, ZNF81, ZNF815P, ZNF816, ZNF816-ZNF321P, ZNF837, ZNF843, ZNF883, ZNG1C, ZNG1E, ZNHIT1, ZRSR2, ZSCAN12, ZSCAN16, ZSCAN2, ZSCAN21, ZSCAN22, ZSCAN30, ZSWIM2, ZSWIM5, ZSWIM7, ZWINT, ZXDA

Gene set: H3K9ac astrocyte hg19
